Organism: Dictyostelium discoideum
Source: Gene Ontology annotations
Aspect: molecular function
Evidence codes: IEA electronic annotation

Genes annotated directly (1):
- polB (DNA polymerase X family protein): enables, IEA

GO term: 5'-deoxyribose-5-phosphate lyase activity
Catalysis of the reaction: a 5'-end 2'-deoxyribose-2'-deoxyribonucleotide-DNA = (2E,4S)-4-hydroxypenten-2-al-5-phosphate + a 5'-end 5'-phospho-2'-deoxyribonucleoside-DNA + H+.
Identifier: GO:0051575
Synonyms: 5'-deoxyribose phosphate activity
Parent terms: is a carbon-oxygen lyase activity; is a catalytic activity, acting on DNA
